TLR2 (toll like receptor 2)
Homo sapiens, TransmiR v3, literature

Activated microRNAs (2):
- hsa-mir-146a: feedback loop; PMID 20375304
- hsa-mir-9: PMID 19289835

Repressed microRNAs (1):
- hsa-mir-27a: PMID 24835395

Regulated microRNAs, direction not stated (1):
- hsa-mir-125a: PMID 22114673
